Relations of Homo sapiens AP3M2 in MSigDB transcription factor motif sets, through Pathway Commons

AP3M2 has its expression controlled by CUX1; MECOM; RFX1; SP1.